Disease: mitochondrial complex IV deficiency nuclear type 10
Species: Danio rerio
Database: Alliance of Genome Resources disease annotations
Description: A COX deficiency, benign infantile mitochondrial myopathy that has material basis in homozygous mutation in the COX14 gene on chromosome 12q13.12.
Identifier: DOID:0070496
Synonyms: MC4DN10
Parent terms: is a autosomal recessive disease; is a COX deficiency, benign infantile mitochondrial myopathy
Evidence codes: IEA electronic annotation

Associated genes (1):
- cox14 (cytochrome c oxidase assembly factor COX14): implicated via orthology, IEA based on COX14 (Hsa)
